Organism: Drosophila melanogaster
Source: Alliance of Genome Resources disease annotations
Evidence codes: IEA electronic annotation

Associated genes (1):
- ATP8A (ATPase 8A): implicated via orthology, IEA based on ATP8A2 (Hsa)

Disease: cerebellar ataxia, impaired intellectual development, and dysequilibrium syndrome 4
A cerebellar ataxia, impaired intellectual development, and dysequilibrium syndrome that has material basis in homozygous or compound heterozygous mutation in the ATP8A2 gene on chromosome 13q12.13.
Identifier: DOID:0070559
Synonyms: ATP8A2-RELATED CONDITION; CAMRQ4; CAMRQ syndrome 4; cerebellar ataxia and mental retardation with or without quadrupedal locomotion 4; CEREBELLAR ATAXIA, INTELLECTUAL DISABILITY, AND DYSEQUILIBRIUM SYNDROME 4; cerebellar ataxia, mental retardation, and disequilibrium syndrome 4
Parent terms: is a cerebellar ataxia, impaired intellectual development, and dysequilibrium syndrome
